# HINFP

Organism: Homo sapiens
Source: Harmonizome dataset JASPAR Predicted Transcription Factor Targets
Set type: transcription factor
Association: target gene-transcription factor associations predicted using known transcription factor binding site motifs
Measurement: association by computational motif search

histone H4 transcription factor. This gene encodes a transcription factor that interacts with methyl-CpG-binding protein-2 (MBD2), a component of the MeCP1 histone deacetylase (HDAC) complex, and plays a role in DNA methylation and transcription repression. Alternatively spliced transcript variants have been found for this gene.[provided by RefSeq, Aug 2011] (NCBI Entrez Gene Database, 25988)

Genes (3033):
A4GALT AAMDC AANAT AARS1 AARS2 ABAT ABCA3 ABCA5 ABCA6 ABCA8 ABCB4 ABCB5 ABCB6 ABCC11 ABCC4 ABCC8 ABCD1 ABCD3 ABCG1 ABCG5 ABHD17C ABL1 ABL2 ABLIM1 ABO
ABR ACAD10 ACADM ACAP1 ACAP3 ACE ACHE ACP1 ACP5 ACP6 ACSM2B ACTG1 ACTG2 ACTR3B ACVR1 ACVR1B ACVR2B ADAD2 ADAM19 ADAM2 ADAMDEC1 ADAMTS10 ADAMTS2 ADARB1 ADAT2
ADCK2 ADCY3 ADCY6 ADCYAP1R1 ADGRF4 ADGRG2 ADGRG4 ADH1C ADHFE1 ADM5 ADNP2 AEBP1 AFDN AFF3 AGMO AGO2 AGPAT3 AGPS AGRN AGTR1 AHDC1 AHNAK2 AHR AHRR AIG1
AK4 AK9 AKAP8 AKAP9 AKNAD1 AKT1 AKT1S1 ALDH18A1 ALDH1A3 ALDH1B1 ALDH2 ALK ALKBH6 ALOX5 ALOX5AP AMACR AMDHD2 AMELY AMOTL2 AMPD2 AMY2B ANAPC1 ANAPC4 ANG ANGPTL1
ANGPTL3 ANGPTL5 ANK3 ANKH ANKMY2 ANKRD10 ANKRD11 ANKRD12 ANKRD13B ANKRD13D ANKRD26 ANKRD33B ANKRD34C ANKRD45 ANKRD50 ANKRD9 ANKS1B ANKS3 ANLN ANXA13 ANXA2 ANXA2R ANXA8 AP1AR AP1G2
AP1M1 AP1S2 AP1S3 AP2A1 APBA1 APCDD1L APH1B APOF APOOL APP AQP1 AR ARC ARFGEF1 ARHGAP21 ARHGAP24 ARHGAP45 ARHGAP5 ARHGDIA ARHGEF10 ARHGEF17 ARHGEF18 ARHGEF2 ARHGEF3 ARHGEF35
ARHGEF40 ARID3B ARID4A ARL13B ARL15 ARMC10 ARMCX1 ARMCX5 ARMCX5-GPRASP2 ARPC2 ARPC4 ARPP21 ARRDC1 ARSA ARSI ART3 ASAH2B ASAP3 ASB11 ASB13 ASB15 ASB7 ASIC2 ASMT ASNSD1
ASPA ASPG ASPH ASXL1 ASXL3 ASZ1 ATAD2B ATCAY ATF3 ATF7IP2 ATG2B ATG4A ATL1 ATL2 ATP10D ATP1A1 ATP1A3 ATP23 ATP2A2 ATP2C1 ATP4B ATP5F1D ATP5PD ATP8B3 ATP9B
ATRNL1 ATXN1 ATXN3L ATXN7L1 ATXN7L3 AUP1 AUTS2 AVPR1A AXDND1 AXIN1 B3GAT1 B3GAT3 B4GALNT4 B4GALT1 B4GALT2 B4GALT6 BACE2 BACH1 BAD BAG1 BAG3 BAHD1 BAIAP2 BAIAP2L1 BAIAP2L2
BAIAP3 BARD1 BBIP1 BBLN BBS10 BCAM BCAP31 BCAR1 BCAS3 BCKDHB BCL10 BCL11B BCL2L11 BCL2L15 BCL3 BCL6 BCL6B BCO2 BCOR BDNF BEND3 BEND6 BET1L BHLHA15 BHMT
BICDL1 BICDL2 BIRC5 BLCAP BLOC1S4 BLTP3A BLZF1 BMAL1 BMI1 BMP8B BMS1 BPHL BRCC3 BRD3 BRF1 BRI3 BRMS1L BROX BRPF1 BRS3 BTBD3 BTG1 BTG2 BTN3A2 BTN3A3
BTNL9 BUB1B BUB3 C10orf53 C10orf90 C11orf68 C11orf87 C12orf60 C12orf75 C16orf89 C17orf107 C18orf32 C19orf47 C1orf162 C1orf198 C1orf35 C1orf53 C1orf94 C1QC C1QL1 C1QTNF12 C1S C21orf58 C2CD5 C4orf36
C5orf15 C8G C8orf33 C8orf34 C8orf48 C8orf58 C9orf50 C9orf72 C9orf78 CA10 CA6 CAAP1 CABCOCO1 CACFD1 CACNA1D CACNA1H CACNA2D1 CACNA2D2 CACNA2D3 CACNB4 CACNG4 CAD CADM2 CADM4 CALHM2
CALHM6 CALML4 CALR CALY CAMK1D CAMK2N1 CAMK2N2 CAMKK1 CAMKV CAMSAP2 CAMSAP3 CAND1 CANT1 CAP1 CAPN2 CAPN9 CAPRIN2 CARD17P CARD19 CARF CARINH CARM1 CASKIN1 CASKIN2 CASP4
CASP7 CASP9 CATSPERB CAV1 CAV2 CBFA2T3 CBL CBR1 CBS CBX2 CBX3 CBX7 CC2D1B CC2D2A CC2D2B CCDC112 CCDC136 CCDC148 CCDC169 CCDC180 CCDC185 CCDC28A CCDC40 CCDC51 CCDC78
CCDC80 CCDC81 CCDC92 CCK CCL3L3 CCN2 CCN5 CCNA2 CCNB2 CCND2 CCND3 CCNE1 CCNF CCNK CCR10 CCRL2 CCSER2 CCT8L2 CD151 CD163 CD180 CD1B CD1C CD2 CD300A
CD36 CD44 CD5 CD5L CD6 CD63 CD68 CD80 CD82 CD83 CD8A CD8B CD9 CD99L2 CDC20 CDC20B CDC25A CDC34 CDC37L1 CDC42BPB CDC42EP1 CDC5L CDCA4 CDCA5 CDH10
CDH15 CDH17 CDH19 CDH2 CDH20 CDH24 CDHR2 CDK16 CDK5 CDK5R1 CDK5RAP1 CDK9 CDKL5 CDON CDRT15P3 CDY1 CDY1B CDY2A CDY2B CDYL CEACAM6 CEBPB CELF1 CELF4 CELF6
CEMP1 CEND1 CENPB CENPL CENPM CEP112 CEP131 CEP162 CEP170B CEP43 CEP55 CEP89 CEP95 CEPT1 CERS4 CERT1 CFAP221 CFAP418 CFAP44 CFAP70 CFH CFHR3 CFHR4 CFL1 CFL2
CGA CHAD CHCHD3 CHCHD7 CHD1 CHD4 CHD6 CHKA CHL1 CHMP3 CHRNA4 CHRNA7 CHRNB4 CHST12 CHST15 CHST2 CHSY1 CHTF18 CHTF8 CIC CIMIP6 CINP CIRSR CISD1 CISD3
CISH CITED2 CIZ1 CKMT1A CKMT1B CLCA2 CLCN2 CLCN4 CLCN6 CLEC14A CLEC16A CLEC1A CLEC1B CLEC2D CLEC4E CLEC5A CLK4 CLLU1 CLMN CLMP CLN6 CLN8 CLSPN CLSTN3 CLTRN
CLUL1 CLVS1 CLVS2 CMA1 CMC4 CMIP CMSS1 CMTM4 CNFN CNGB3 CNIH2 CNKSR2 CNOT2 CNOT4 CNR1 CNTF CNTN1 CNTN5 CNTNAP2 CNTNAP4 COA6 COBL COBLL1 COIL COL11A2
COL18A1 COL22A1 COL25A1 COL3A1 COL6A2 COL6A3 COLQ COMMD10 COMMD5 COMT COPRS COPS7B CORO1B CORO1C CORO6 COX18 COX6B2 CPB2 CPD CPLX1 CPNE3 CPNE7 CPS1 CRAT CREB3
CREB5 CREBBP CREBZF CREM CRH CRHR1 CRIP2 CRISP1 CRLF1 CRMP1 CRP CRYBA1 CRYGA CRYGB CRYGS CRYZL1 CSF2 CSH1 CSMD2 CSPG5 CSRP2 CSRP3 CST11 CTDSPL CTNNA1
CTNNA2 CTNNAL1 CTSZ CXCL6 CXCR4 CXorf58 CYB561 CYB5R1 CYBA CYBC1 CYC1 CYLC1 CYP11A1 CYP1A1 CYP1B1 CYP27C1 CYP2C18 CYP2E1 CYP2J2 CYP3A43 CYP7A1 CYREN CYSRT1 CYTH1 CYTH3
CYTH4 DAAM2 DAB1 DACH1 DALRD3 DAP DAPK3 DAZ1 DAZ3 DAZ4 DAZAP2 DBI DBN1 DBT DCAF17 DCAKD DCLK1 DCN DCP2 DCPH1 DCTD DCUN1D5 DDIT3 DDX11 DDX25
DDX39B DDX49 DDX5 DDX59 DECR1 DECR2 DEFB104A DEFB107A DEFB107B DEFB121 DENND2A DEPDC5 DERL2 DERL3 DES DGAT1 DGCR2 DGCR6L DGKD DGKH DHH DHRS4L2 DHX15 DHX33 DIDO1
DIO1 DIPK2A DIRAS1 DIRAS2 DIS3 DISC1 DKK3 DLEC1 DLGAP1 DLGAP4 DLK1 DLK2 DLL1 DLX5 DMBT1 DMC1 DMD DMRT3 DMTN DNAH14 DNAH7 DNAI1 DNAJA2 DNAJB1 DNAJB4
DNAJC16 DNAJC18 DNAJC19 DNAJC24 DNAJC5G DNAL1 DNALI1 DNASE2B DNMT1 DNMT3B DNMT3L DNPEP DNTT DOC2A DOCK8-AS1 DOK4 DOK5 DOK7 DORIP1 DPP10 DPY19L2 DPYSL2 DPYSL3 DPYSL4 DRC7
DRD2 DSEL DSG1 DSG2 DSTN DTL DTNA DTWD1 DTYMK DUSP23 DUSP6 DUSP7 DUSP8 DUX4 DUX4L2 DUX4L3 DUX4L4 DUX4L5 DUX4L6 DUX4L7 DUX4L8 DVL1 DYNLL2 DYRK1A DYRK2
E2F5 E2F8 E4F1 EBAG9 EBF1 ECE1 ECHS1 ECI2 ECT2L EDA EDIL3 EEF2KMT EEFSEC EEIG1 EEPD1 EFEMP1 EFHC2 EFHD2 EFNA4 EGFLAM EGLN1 EGLN2 EGR1 EGR4 EHBP1L1
EHD4 EIF1AD EIF2B5 EIF3I EIF3J EIF4E EIF4ENIF1 EIPR1 ELAVL2 ELAVL4 ELF4 ELF5 ELK1 ELN EMC3 EMC4 EMC6 EMD EME1 EMID1 EMILIN2 EML6 EMX1 ENAH ENO3
ENOPH1 ENOX1 ENTPD8 ENTREP1 EOLA1 EOLA2 EPAS1 EPB41L1 EPB41L4A EPB42 EPC2 EPHA6 EPN1 EPS8 EPS8L2 EPYC ERAP1 ERCC1 ERH ERP29 ERVFRD-1 ESR1 ESRRG ETFBKMT ETFRF1
ETS1 ETV6 EVA1A EVI5L EXO1 EXOC3L4 EXOC4 EXOC5 EXPH5 EXTL2 EZR F2R F8 FABP5 FABP7 FADS2 FADS3 FAF1 FAH FAM110C FAM120A FAM124A FAM124B FAM133B FAM149B1
FAM169BP FAM170B FAM177A1 FAM180A FAM199X FAM20C FAM216A FAM216B FAM221B FAM47A FAM53A FAM78A FAM86B1 FAM86C1P FAM89A FAM9A FANCE FANCI FAR2 FARP1 FASN FASTK FBF1 FBLIM1 FBN2
FBN3 FBXL12 FBXL13 FBXL14 FBXL16 FBXL19 FBXL2 FBXL22 FBXL5 FBXL9P FBXO11 FBXO17 FBXO3 FBXO34 FBXO48 FBXO9 FBXW7 FCER1A FCRL1 FCRL3 FCRL5 FCRLA FECH FER1L6 FGF8
FGFBP1 FGFRL1 FGG FGL1 FH FHIP1A FHL1 FHL2 FHL5 FHOD1 FIBIN FIGNL1 FKBP2 FKBP7 FLG FLOT1 FLVCR2 FLYWCH2 FMO4 FMO5 FMR1 FOLR2 FOSL2 FOXA1 FOXA2
FOXB1 FOXD4 FOXD4L1 FOXD4L3 FOXD4L6 FOXF1 FOXF2 FOXL1 FOXN2 FOXO3 FOXQ1 FPGS FRAT1 FREM1 FREM2 FRMD4A FRMD6 FRZB FSCN2 FSHB FST FSTL3 FTMT FUOM FUT7
FXYD1 FXYD3 FXYD7 FZD2 FZD4 FZD5 FZD8 G0S2 G6PC2 G6PD GAA GAB1 GAB3 GABARAP GABBR2 GABRA1 GABRA2 GABRA4 GABRA5 GABRB3 GABRD GABRP GALNT2 GALNT4 GALNT9
GANC GAREM2 GART GAS2L3 GAS6 GASK1B GATA2 GATB GBP2 GBP4 GBP7 GC GCDH GCFC2 GCGR GCHFR GCK GCNT2 GCNT3 GDF2 GEN1 GFI1 GFOD1 GFPT2 GFRA2
GFRAL GGA1 GGN GGT7 GH1 GH2 GIN1 GINS3 GIPC1 GJA4 GJB5 GK GKAP1 GLB1L2 GLB1L3 GLI3 GLI4 GLRA1 GLRA2 GLT6D1 GLYATL1 GLYCTK GLYR1 GMFB GMPPB
GMPS GNAI1 GNAI2 GNAL GNAO1 GNAS GNB1 GNB4 GNG4 GNPAT GNPNAT1 GOLGA2 GOLGA6A GOLGA6B GOLGA6C GOLGA6D GOLGA6L1 GOLGA6L6 GOLGA7 GOLIM4 GOLT1A GORAB GOSR2 GP1BB GPANK1
GPBAR1 GPBP1 GPC1 GPM6B GPR12 GPR137 GPR153 GPR155 GPR157 GPR162 GPR18 GPR22 GPR55 GPR65 GPR88 GPRASP1 GPRC5B GPRC5C GPRIN1 GPRIN2 GPSM1 GPX3 GPX4 GPX8 GRAMD2A
GRAMD2B GRAMD4 GRB10 GREB1 GRHL1 GRIN2C GRIPAP1 GRK6 GRM2 GRM3 GRM8 GRN GRTP1 GSDMB GSN GSTCD GSTZ1 GTF2H1 GTF3C6 GUCY2F GUK1 GULP1 GXYLT1 GYS1 GYS2
H1-0 H1-1 H1-2 H1-5 H2BW1 H3-3A H4C14 H4C15 H6PD HACD4 HAGHL HAS1 HBD HBEGF HBM HCFC1 HCRTR1 HDAC11 HDAC8 HDAC9 HDC HDX HEATR6 HEBP1 HECTD2
HEPH HERC5 HES1 HES3 HES4 HES6 HEY2 HHIPL1 HIF1AN HIP1 HIP1R HIPK1 HIPK2 HIVEP1 HIVEP2 HK1 HLA-DPB1 HLA-DRB1 HLA-DRB3 HLA-DRB4 HLA-G HMGA1 HMGB2 HMGCL HMX1
HNF4G HNRNPDL HNRNPH2 HNRNPL HNRNPR HNRNPU HOMER3 HOOK3 HOXA3 HOXA7 HOXB1 HOXB7 HOXC10 HOXD10 HP1BP3 HPGD HR HRH1 HRNR HS2ST1 HS3ST4 HSD11B1 HSD11B1L HSD11B2 HSP90B1
HSPA12B HSPA1A HSPA8 HSPB6 HSPB7 HSPG2 HTR3B HTT HVCN1 ICOS ID2 ID4 IDI2 IDO1 IDS IFI16 IFI35 IFNA13 IFT25 IFT38 IGF1R IGF2 IGF2BP1 IGF2R IGFALS
IGFBP2 IGFBP5 IGFL1 IGFL2 IGSF21 IGSF3 IGSF9 IHO1 IKBKG IKZF2 IL11RA IL17RA IL17RD IL1R1 IL20RB IL22RA2 IL26 IL2RA IL4I1 IL5 IL7R IL9 ILDR1 ILK ILRUN
IMPA1 IMPDH1 INCA1 INF2 ING1 INHBB INKA1 INSC INSYN1 INTS12 INTS7 IP6K2 IQGAP2 IQSEC1 IRAG1 IRF1 IRF2BP2 IRF7 IRX4 ISL1 ISLR ISLR2 ISM1 ISOC2 ISYNA1
ITGA3 ITGAL ITGB1 ITGB2 ITIH5 ITIH6 ITLN1 ITPKB ITPR3 ITPRIPL1 ITSN1 ITSN2 IVNS1ABP JADE2 JAKMIP1 JAZF1 JCAD JDP2 JHY JMJD8 JPH2 JPH3 JPH4 JUNB KANSL1
KAT6B KATNAL2 KBTBD2 KBTBD4 KCNA1 KCNA2 KCNB1 KCNC1 KCNC3 KCNC4 KCNH2 KCNH6 KCNH8 KCNIP4 KCNJ10 KCNJ11 KCNJ13 KCNJ14 KCNJ4 KCNJ8 KCNK10 KCNK16 KCNK2 KCNK3 KCNMA1
KCNMB2 KCNMB3 KCNN1 KCNN4 KCNQ1 KCNS2 KCNT1 KCTD19 KCTD3 KCTD7 KCTD9 KDM1B KDM5D KDM6B KDM7A KEL KERA KHDC1 KHNYN KIAA0232 KIAA0930 KIAA1143 KIF1A KIF20B KIF21A
KIF22 KIF23 KIF26B KIF7 KIR2DL4 KIR3DL3 KIRREL2 KIRREL3 KLF10 KLF12 KLF13 KLF15 KLF16 KLF3 KLHL17 KLHL25 KLHL26 KLHL32 KLHL4 KLHL41 KLK13 KLK14 KMT2A KMT2C KMT5B
KNDC1 KPNA1 KPNA4 KRABD3 KRAS KREMEN2 KRT12 KRT20 KRT222 KRT26 KRT38 KRT40 KRT6A KRT6B KRT79 KRTAP10-10 KRTAP10-5 KRTAP10-7 KRTAP12-2 KRTAP12-3 KRTAP22-2 KRTAP4-11 KRTAP4-12 KRTAP4-8 KRTAP8-1
KRTAP9-2 KSR2 KYNU L3HYPDH LAG3 LAMA3 LAMB3 LAMP5 LAMTOR2 LAPTM5 LAT2 LBH LBR LBX1 LCE1D LCE2A LCE3C LCE3D LCOR LDB2 LDLRAD4 LEMD2 LENG8 LENG9 LEPR
LEPROT LGALS16 LGALS8 LGALSL LHFPL2 LHFPL3 LHX2 LHX3 LHX4 LHX5 LIG1 LILRA1 LILRA5 LILRA6 LILRB1 LILRB5 LIMK2 LIMS1 LIN28A LINC02693 LINC02901 LINC02903 LINC02913 LINC02914 LINS1
LIPF LLGL2 LMAN1 LMBR1 LMF2 LMNTD2 LMO2 LMO3 LNPEP LNX2 LOC100533997 LOC154872 LOC286238 LONRF1 LOX LOXL4 LPA LPAR2 LPAR3 LPGAT1 LPO LPP LRCH3 LRFN4 LRIF1
LRMDA LRP11 LRP12 LRP2BP LRP5 LRRC17 LRRC19 LRRC24 LRRC27 LRRC28 LRRC3 LRRC32 LRRC4 LRRC42 LRRC45 LRRC4B LRRC55 LRRC70 LRRC8D LRRFIP1 LRRFIP2 LRRK2 LRRN3 LRRTM4 LSM2
LSM5 LSP1 LSS LTAP1 LTO1 LURAP1L LUZP4 LY6D LY6H LY6K LY75 LY75-CD302 LYAR LYLDT1 LYPD1 LYPD5 LYRM4 LYST LYZL4 MACC1 MACF1 MAD2L2 MAFA MAFF MAGEA10
MAGEA5P MAGEB10 MAGED2 MAGEE2 MALT1 MAN1B1 MAN2B2 MANSC1 MAOB MAP1B MAP1LC3A MAP1LC3C MAP2K5 MAP3K21 MAP3K4 MAP3K7 MAP3K7CL MAP7 MAPK1 MAPK12 MAPK9 MARCKS MARK1 MARK2 MARK4
MAT2B MAX MAZ MB21D2 MBD1 MBD3 MBD3L2 MBD3L3 MBD3L4 MBD3L5 MBD6 MBNL2 MBNL3 MBOAT7 MC2R MCEE MCTP2 MDGA2 MDK ME3 MECP2 MED10 MED13L MED19 MED26
MEF2A MEF2C MEIS1 MEPCE MEPE METAP2 METRNL METTL13 METTL18 METTL26 MEX3B MFAP3L MFAP4 MGAT1 MGST1 MGST3 MIA3 MIB2 MICALL2 MID2 MINDY1 MINPP1 MIPEP MIPOL1 MIR646HG
MIS12 MKNK2 MLC1 MLKL MLXIPL MMD2 MMGT1 MMP15 MMP17 MMP23B MMP25 MMRN2 MNT MNX1 MOAP1 MOB3A MOB3B MOCOS MORF4L2 MORN1 MORN5 MOSPD2 MPDZ MPHOSPH6 MPL
MPP1 MPP4 MPP7 MRGPRX2 MRM2 MRPL14 MRPL19 MRPL23 MRPL39 MRPL40 MRPL44 MRPL45 MRPL57 MRPS11 MRPS18A MRPS2 MRPS26 MRPS9 MS4A13 MS4A3 MS4A4A MS4A6E MSH4 MSI1 MSI2
MSL1 MSL2 MSL3 MSMB MSMO1 MSX2 MT1B MTA2 MTCP1 MTERF2 MTFR1 MTG2 MTHFD1L MTHFS MTIF2 MTPN MTREX MTRNR2L8 MTRNR2L9 MTURN MTUS1 MTUS2 MTX3 MUC1 MUC7
MUM1 MUS81 MVP MXRA7 MYADM MYC MYDGF MYH10 MYH15 MYH7B MYL12A MYL6 MYL6B MYO10 MYO16 MYO1C MYOM2 MYT1 NAA10 NAA11 NAB2 NACA2 NACC1 NACC2 NADK
NADK2 NAF1 NAIF1 NALCN NAP1L3 NAP1L5 NARF NAT1 NBAS NBL1 NBPF11 NBPF15 NBPF9 NCAM2 NCAPH2 NCK2 NCOA1 NCOA7 NCOR2 NCS1 NDUFA1 NDUFA12 NDUFA7 NDUFAF7 NDUFB10
NDUFS4 NECAB2 NECAB3 NECTIN1 NEDD1 NELFB NELL2 NEO1 NETO1 NEU3 NEUROG2 NFASC NFATC1 NFATC4 NFIB NFIC NFKBIZ NFYC NGLY1 NHLH1 NHS NHSL3 NIBAN1 NIBAN2 NINJ2
NIPA2 NIT2 NKAP NKD1 NKX2-1 NKX2-2 NKX6-2 NLGN4X NLN NMBR NME7 NME9 NMI NMNAT2 NMNAT3 NMT2 NOC2L NODAL NOL4L NOPCHAP1 NOS1AP NOVA1 NOVA2 NOX3 NOXA1
NPAS1 NPAS4 NPEPL1 NPFFR2 NPHS2 NPS NPTX1 NPTXR NPY2R NR1D2 NR1I2 NR2F2 NR2F6 NR3C1 NR4A1 NRAP NRBP2 NRCAM NREP NRF1 NRK NRXN2 NSD2 NSMF NT5C3A
NTF4 NTN1 NTN3 NTRK1 NTRK2 NTRK3 NTSR1 NUAK2 NUB1 NUDCD3 NUDT1 NUDT13 NUDT14 NUDT4 NUDT8 NUMA1 NUP188 NUP210 NUP58 NUP62 NUP88 NUS1 NUTM2A NUTM2D NXNL2
NXPE3 NXPH4 OAS2 OBP2B OCEL1 ODAM ODC1 OGFOD1 OGFR OLFM2 OLFML2A OLIG2 OMD OOSP2 OPCML OPN4 OPRL1 OPRM1 OPRPN OR10J1 OR12D2 OR12D3 OR2AG1 OR2W5 OR3A2
OR4F13P OR51B2 OR52B4 OR5B12 OR9Q2 ORAI3 ORC1 ORC2 ORC6 OSBP2 OSBPL2 OSBPL3 OSBPL5 OST4 OTOA OTOP2 OTUD1 OTX1 OTX2 P2RX6 P2RY14 P3H2 P4HA1 PABIR3 PABPC1L2A
PABPC1L2B PACRG PACS2 PACSIN2 PAIP2 PALLD PALM2AKAP2 PALMD PAPOLA PARD6A PARD6G PARP14 PARP4 PARP8 PARVA PASD1 PATE2 PAX2 PAX5 PAX6 PAX8 PAXIP1 PAXX PBRM1 PBX1
PBX3 PCBP3 PCBP4 PCDH1 PCDH15 PCDHA9 PCDHGA2 PCDHGC3 PCGF1 PCGF3 PCID2 PCMTD1 PCSK1 PCSK2 PCSK4 PCTP PDCL PDE10A PDE1B PDE2A PDE4A PDE4B PDE4D PDE4DIP PDE6C
PDE6H PDE8A PDGFA PDIA4 PDIK1L PDLIM7 PDP1 PDX1 PDYN PDZD4 PEAK1 PEG10 PEG3 PELP1 PEMT PENK PER2 PER3 PEX1 PEX11A PFKFB3 PFKP PFN1 PGAM1 PGAM5
PGPEP1L PHACTR2 PHACTR3 PHC1 PHEX PHF1 PHF10 PHF11 PHGDH PHKG2 PHLDA2 PHLDA3 PHLPP2 PHOSPHO1 PHRF1 PHTF2 PI4K2B PIERCE1 PIGX PIGZ PIK3AP1 PIK3CA PIK3R5 PIK3R6 PIM1
PIM2 PIMREG PIP5K1B PIP5KL1 PITRM1 PITX1 PITX2 PIWIL1 PJA1 PKDCC PKNOX1 PKP3 PKP4 PLA1A PLA2G12B PLA2G1B PLA2G2A PLA2G7 PLAAT4 PLAC1 PLAC8 PLAG1 PLBD2 PLCB1 PLCB4
PLCD1 PLEC PLEKHA3 PLEKHA7 PLEKHG4 PLEKHG5 PLEKHG6 PLEKHH3 PLEKHJ1 PLEKHM2 PLEKHO2 PLGRKT PLOD2 PLPP2 PLPP5 PLPPR1 PLS3 PLSCR2 PLXDC2 PLXNB1 PLXNC1 PLXND1 PMF1 PMF1-BGLAP PMFBP1
PMP2 PNCK PNLIPRP3 PNMA1 PNMA2 PNMT PNPLA6 POC1B-GALNT4 POC5 PODXL PODXL2 POF1B POFUT2 POGLUT2 POLD1 POLE4 POLR1B POLR1D POLR2H POLR2I POLR2L POLR3H POMT2 PON1 POU2AF3
POU2F1 POU3F2 POU4F1 POU6F1 PPARA PPARG PPBP PPDPF PPEF1 PPFIA3 PPIG PPM1M PPP1R11 PPP1R1B PPP1R1C PPP1R21 PPP2R3A PPP2R5A PPP2R5C PPP3CA PPP3CB PPP3R1 PPP4R4 PPP6R3 PQBP1
PRAMEF14 PRDM1 PRDM14 PRDM2 PRDM7 PRDM8 PRELID1 PREX2 PRF1 PRG4 PRICKLE1 PRIMA1 PRKAA1 PRKCD PRKCE PRKCG PRKCZ PRKG1 PRKG2 PRMT5 PRPF3 PRPF40B PRPF6 PRPS1L1 PRPSAP2
PRR35 PRR5 PRR5L PRR9 PRRG1 PRRT1 PRRT2 PRRX2 PRSS27 PRSS3 PRSS33 PRUNE2 PRY2 PSAPL1 PSAT1 PSD2 PSD3 PSG4 PSMA1 PSMB1 PSMB5 PSMB8 PSMC4 PSMD11 PSMD13
PSME3IP1 PSMG2 PTBP3 PTCH1 PTCH2 PTCHD1 PTGFRN PTGR3 PTGS1 PTH1R PTMA PTN PTPN12 PTPN5 PTPRD PTPRJ PTPRK PTPRN2 PTS PUM2 PUS1 PUS3 PUSL1 PYCR3 PZP
QNG1 QSOX2 RAB11B RAB20 RAB22A RAB27B RAB2B RAB33A RAB37 RAB40A RAB40AL RAB40C RAB43 RAB6C RABL3 RAC3 RAD17 RAD21L1 RAD51AP2 RAD54L RAD9B RAE1 RAET1G RALGDS RALY
RAN RANBP3 RANBP3L RANGRF RAP1GDS1 RAP2B RAPGEF1 RARG RASA3 RASA4 RASAL2 RASD1 RASGRP2 RASSF6 RASSF7 RAVER1 RAX RBBP7 RBCK1 RBFA RBFOX1 RBFOX2 RBKS RBM24 RBM28
RBM41 RBM43 RBMXL3 RCN2 RCOR2 RCOR3 RDH14 RDH5 REEP6 REG1B RELB RELL1 RELN RERE RERGL RETREG2 RFLNA RFPL1 RFPL2 RFX4 RGL1 RGL2 RGL3 RGMA RGS1
RGS10 RGS13 RGS19 RGS21 RGS4 RGS6 RGS7 RGS8 RHBDL3 RHEB RHOBTB2 RHOF RHOXF2B RIDA RIMKLB RIMS2 RIN2 RINT1 RIPOR1 RIPPLY1 RLIG1 RMDN1 RMP64 RNASE11 RNASE12
RNASE3 RND1 RNF114 RNF128 RNF138 RNF14 RNF145 RNF150 RNF152 RNF157 RNF208 RNF213 RNH1 ROGDI ROPN1L ROR2 RP1 RPA3 RPL10L RPL22L1 RPL32 RPP21 RPP38 RPS18 RPS5
RPS6KA4 RPUSD3 RRAD RRAGA RRAS2 RRBP1 RREB1 RSAD2 RSPO2 RSPO3 RSPO4 RTBDN RTKN2 RUBCN RUFY4 RUNX1 RUNX1T1 RUSC1 RUSC1-AS1 RUSF1 RWDD2B RXFP3 RXRA S100A6 S100A7A
SAA2 SACK1F SALL1 SAMD10 SAMD14 SAMD3 SAMD9L SAMTOR SANBR SAP130 SAP30 SAR1A SARAF SASH1 SATB1 SBNO2 SBSPON SCAND3 SCARF2 SCG2 SCGB3A2 SCGN SCML1 SCML4 SCN8A
SCO2 SCOC SCP2D1 SCPEP1 SCRG1 SCRIB SCRT1 SDCBP2 SDCCAG8 SDHAF3 SDR16C5 SEC14L5 SEC16A SEC22C SEC24B SEH1L SEL1L3 SELPLG SEMA3E SEMA6D SEMA7A SENP8 SERPINB3 SERPINB4 SERPINB7
SERPINB8 SERPIND1 SERPINE2 SERPINF1 SERPINH1 SERTAD3 SESN1 SETBP1 SETD6 SETDB2 SETMAR SF3A2 SF3B6 SFMBT1 SFMBT2 SFRP1 SFTPA1 SGCB SGCG SGK2 SGK3 SH2B3 SH2D3A SH2D3C SH3BGRL
SH3BGRL2 SH3BP4 SH3D19 SHB SHE SHISA2 SHISA9 SHROOM2 SIAE SIGLEC8 SIGLECL1 SIM2 SIRPA SIRPB1 SIRT3 SIX5 SKA2 SKI SKIDA1 SKIL SLBP SLC16A2 SLC16A3 SLC17A3 SLC17A7
SLC18A2 SLC18A3 SLC19A2 SLC1A4 SLC1A5 SLC22A15 SLC22A9 SLC23A2 SLC24A3 SLC24A5 SLC25A26 SLC26A5 SLC26A8 SLC27A1 SLC27A2 SLC28A3 SLC29A1 SLC29A4 SLC30A1 SLC30A7 SLC31A2 SLC32A1 SLC35B4 SLC38A7 SLC38A9
SLC39A7 SLC41A2 SLC41A3 SLC44A4 SLC44A5 SLC4A11 SLC5A2 SLC5A3 SLC5A4 SLC5A7 SLC66A2 SLC66A3 SLC67A1-AS SLC6A3 SLC6A8 SLC7A5 SLC7A7 SLC8A1 SLC9A4 SLC9A5 SLC9B2 SLCO1A2 SLCO1B1 SLCO1C1 SLIT2
SLITRK1 SLITRK6 SLN SMAD2 SMAP2 SMARCA1 SMARCA2 SMARCA4 SMIM11 SMIM14 SMIM7 SMPD1 SMPD4 SMR3A SMR3B SMTN SNAI2 SNAP25 SNCAIP SNRPB2 SNRPN SNTA1 SNTB1 SNTG2 SNX12
SNX20 SNX27 SNX30 SOCS5 SORBS1 SORCS3 SOWAHC SOWAHD SOX1 SOX17 SOX30 SOX7 SOX8 SP3 SP5 SP8 SPAG16 SPAG7 SPAG9 SPAM1 SPARCL1 SPART SPATA2 SPATA31D1 SPATA31D4
SPATA45 SPATA9 SPHK1 SPIB SPIN4 SPIRE2 SPMIP8 SPOCK3 SPON1 SPP1 SPRED2 SPRED3 SPRR1A SPRY4 SPSB1 SPTBN1 SPTLC3 SPX SREBF1 SRMS SRP19 SRPX SRPX2 SRRD SRRM4
SRSF2 SRSF6 SS18L1 SSBP3 SSH1 SSTR1 ST20 ST3GAL4 ST6GAL1 ST6GAL2 ST6GALNAC3 ST8SIA4 STAC STAG2 STAG3 STAG3L4 STAMBPL1 STAT5A STAU2 STC1 STC2 STEAP2 STEAP4 STK11IP STK3
STK32A STK32C STMN1 STMN3 STOM STON1 STPG3 STRA13 STRC STRN3 STS STUB1 STUM STX17 STX1B STXBP1 STXBP2 STXBP5L SUB1 SULT1B1 SUMO1 SUMO3 SUMO4 SUN2 SUN3
SURF1 SURF4 SUSD3 SUSD4 SUV39H2 SV2C SVIP SVOPL SWAP70 SYAP1 SYBU SYCE2 SYDE2 SYN1 SYN2 SYNCRIP SYNDIG1 SYNE2 SYNGR1 SYNGR3 SYT14 SYT2 SYT4 SYT7 SYTL5
SZT2 TAC1 TADA1 TADA2A TAFA1 TAFA5 TAL2 TAMALIN TANC1 TANK TAOK2 TARS3 TAS2R16 TAS2R38 TASOR2 TAT TAX1BP1 TBC1D10A TBC1D17 TBC1D24 TBC1D3 TBC1D3F TBC1D5 TBCB TBCC
TBCD TBCK TBL1XR1 TBP TBX22 TBXA2R TBXAS1 TCAF2 TCAP TCEAL3 TCEAL4 TCEANC2 TCF4 TCF7 TCF7L2 TCHP TCL1B TCP10L2 TCP10L3 TCTA TCTN3 TDRD5 TEAD1 TEAD4 TEC
TEDC1 TEF TEKT2 TENT4A TERB2 TERF2IP TERT TEX2 TEX30 TFB2M TFE3 TFEB TFEC TFF3 TFRC TGFB1I1 TGFBR1 TGIF1 TGIF2 TGIF2-RAB5IF TGM2 THAP7 THEMIS2 THOC6 THRA
THSD7A TIAM2 TIFA TIMM29 TIMM8B TIMP4 TIPARP TIPE1 TJP2 TLCD1 TLCD3B TLE3 TLK2 TLR1 TM2D2 TM4SF18 TM4SF4 TM7SF2 TMBIM1 TMC1 TMCC2 TMED9 TMEM108 TMEM116 TMEM120B
TMEM129 TMEM140 TMEM141 TMEM14B TMEM150C TMEM156 TMEM158 TMEM167A TMEM169 TMEM174 TMEM18 TMEM184B TMEM201 TMEM229A TMEM233 TMEM240 TMEM244 TMEM253 TMEM256 TMEM38A TMEM45B TMEM52 TMEM71 TMEM74B TMEM79
TMEM86A TMEM8B TMEM9 TMOD4 TMPRSS2 TMPRSS3 TMPRSS5 TMTC1 TNFRSF10D TNFRSF19 TNFRSF6B TNFSF10 TNFSF13 TNFSF18 TNIP1 TNIP2 TNIP3 TNK2 TNKS2 TNNI3K TNNT1 TNPO1 TNRC18 TNS2 TNXB
TOP1MT TOX TOX2 TP53BP1 TP53TG3 TP53TG3B TP63 TP73 TPCN2 TPD52L3 TPI1 TPM2 TPPP3 TPRG1 TPT1 TRABD TRAK1 TRAM1 TRAPPC12 TRAPPC14 TRAPPC3L TRAPPC8 TREML2 TRERF1 TRIM11
TRIM24 TRIM28 TRIM36 TRIM39-RPP21 TRIM51 TRIM55 TRIM58 TRIM68 TRIM8 TRIOBP TRIP10 TRIP6 TRMT1 TRMT10A TRMT10C TRMT1L TRPC3 TRPM3 TRPM6 TRUB1 TSC1 TSC22D3 TSEN34 TSEN54 TSHB
TSHZ2 TSHZ3 TSPAN17 TSPAN18 TSPAN3 TSPAN4 TSPYL2 TSR1 TSSK2 TTC23 TTC27 TTC29 TTC3 TTC39A TTC9 TTI2 TTLL11 TTLL12 TTLL7 TTYH2 TTYH3 TUBB2B TUBB4B TUBGCP5 TUBGCP6
TUT7 TVP23C TVP23C-CDRT4 TWSG1 TXNDC15 TXNDC5 TXNRD1 TYMP TYR TYW1B TYW3 UBA1 UBA3 UBA6 UBASH3A UBE2A UBE2F UBE2G2 UBE2I UBIAD1 UBQLN4 UBTD2 UBTF UBXN1 UBXN6
UCKL1 UGDH UGT1A1 UGT1A8 UGT2B10 UGT2B11 UIMC1 ULK1 ULK3 UNC45B UNC5B UNKL UPK3A UQCRH URB1 URI1 URM1 USH1G USO1 USP20 USP28 USP37 USP45 USP50 USPL1
UST UTP3 UTP4 UTP6 UVSSA UXS1 VAMP2 VAMP3 VARS2 VASP VCX VCX2 VCX3A VCX3B VCY VCY1B VEGFB VEGFD VEPH1 VGF VGLL1 VGLL4 VKORC1L1 VMAC VPS11
VPS13B VPS18 VRK2 VSIG1 VSTM2L VWA1 VWC2L VXN WARS1 WASF3 WBP1 WBP11 WDR11 WDR25 WDR3 WDR45B WDR81 WDSUB1 WFDC1 WFDC5 WFS1 WIPI1 WNT3A WSB2 WT1
WWC3 WWOX WWP2 XBP1 XKR3 XKR4 XKRYP7 XPO1 XPO6 XRCC3 XRCC4 XRCC6 XYLT2 YTHDF3 YWHAG YWHAZ YY1 YY2 ZAP70 ZBED11 ZBED3 ZBED4 ZBED5 ZBTB16 ZBTB20
ZBTB24 ZBTB25 ZBTB34 ZBTB44 ZBTB7B ZBTB9 ZCCHC13 ZCCHC24 ZCWPW1 ZDHHC11 ZDHHC12 ZDHHC24 ZDHHC6 ZFP36 ZFP41 ZFP62 ZFP69B ZFP82 ZFPM1 ZFPM2 ZFR2 ZFTRAF1 ZFX ZGPAT ZGRF1
ZHX1 ZHX1-C8orf76 ZIC1 ZIC2 ZIC3 ZIC4 ZIC5 ZIM2 ZMIZ2 ZMPSTE24 ZMYM1 ZMYM2 ZMYM5 ZMYND11 ZMYND19 ZNF134 ZNF154 ZNF177 ZNF189 ZNF195 ZNF213 ZNF22 ZNF23 ZNF233 ZNF234
ZNF236 ZNF250 ZNF275 ZNF276 ZNF362 ZNF365 ZNF385A ZNF451 ZNF467 ZNF470 ZNF471 ZNF480 ZNF485 ZNF490 ZNF511 ZNF512B ZNF514 ZNF518A ZNF548 ZNF549 ZNF552 ZNF559 ZNF564 ZNF568 ZNF578
ZNF579 ZNF595 ZNF614 ZNF624 ZNF638 ZNF641 ZNF664 ZNF664-RFLNA ZNF669 ZNF676 ZNF682 ZNF688 ZNF696 ZNF70 ZNF703 ZNF705A ZNF761 ZNF773 ZNF778 ZNF783 ZNF821 ZNF83 ZNF85 ZNF879 ZNRF3
ZPBP2 ZRSR2 ZSCAN26 ZSCAN31 ZSCAN4 ZXDA ZXDC ZYX

Link: http://www.ncbi.nlm.nih.gov/gene/25988
